nucleokinesis involved in cell motility in cerebral cortex radial glia guided migration
Mus musculus, Gene Ontology annotations

The microtubule-mediated movement of the nucleus that is required for the movement of cells along radial glial fibers as a component of the process of cerebral cortex glial-mediated radial cell migration.

Identifier: GO:0021817
Synonyms: nucleokinesis involved in cell locomotion in cerebral cortex glial-mediated radial migration
Parent terms: is a nuclear migration along microtubule; part of modulation of microtubule cytoskeleton involved in cerebral cortex radial glia guided migration
Aspect: biological process
Evidence codes: IEA electronic annotation; IMP mutant phenotype

Genes annotated directly (3):
- Sun2 (Sad1 and UNC84 domain containing 2): involved in, IMP PMID:19874786; IEA
- Sun1 (Sad1 and UNC84 domain containing 1): involved in, IMP PMID:19874786; IEA
- Syne2 (spectrin repeat containing, nuclear envelope 2): involved in, IMP PMID:19874786
